Organism: Homo sapiens
Source: Harmonizome dataset TISSUES Text-mining Tissue Protein Expression Evidence Scores
Set type: tissue
Association: protein-tissue associations from automated text-mining of biomedical literature
Measurement: association by text-mining

Genes (443):
NPHS1, NPHS2, SYNPO, CD2AP, ACTN4, KIRREL1, WT1, TRPC6, PTPRO, ALB, LRP2, PLA2R1, MPV17, PTPRU, PODXL, RARA, TJP1, FN1, LMX1B, ILK, TGFB1, CR1, PLCE1, SMPDL3B, COL4A3,
ACE, VEGFA, MYH9, INF2, APOL1, CMIP, DDN, KIRREL2, CCN2, TNS2, MYO1E, MME, PDPN, MTOR, COL4A4, PAX2, EZR, NR3C2, PLEKHH2, ATP6AP2, GLA, RAC1, COL4A5, RAC3, THY1,
REN, GLCCI1, DAG1, FYN, AKT1, ENPEP, LAMA5, NES, FLT1, WTIP, KIRREL3, FCGRT, BMP7, STOM, SDK1, CD79A, PCNA, CLIC5, NOX4, CASP3, PLA2G1B, NCK1, AGT, ANXA7, DECR1,
ANGPT1, IGSF5, LAMB2, CCNI, CTSL, CCL2, SMAD2, SRC, ACE2, CRIM1, VDR, CLEC1B, IQGAP1, UBC, S100A4, WDR37, RPS27A, TRPC5, CABIN1, INS, CD151, COQ6, SEMA3A, HBEGF, ITGA3,
UBB, CDC42, PDSS2, CUBN, EDA, HPSE, FTH1, STK25, AGER, SERPINE1, RALGPS1, CLDN1, NRP1, CLDN7, OLFML2A, PLAU, TLE4, VCL, SDC4, NOTCH1, MAFB, CD55, FTL, MAGI2, TMEM60,
COQ8B, ZHX1, CD44, CTTN, AGTR1, FRAS1, ANGPTL3, SERPINB7, SGK1, WDR83, BASP1, ANGPTL4, MAPK1, HIKESHI, PARVA, ARGLU1, MMP9, NPPA, SOD2, CDK5, CD68, SIRT1, TCF21, CD24, DICER1,
NOTCH2NLA, NHERF2, NOTCH2, SLK, SMAD7, CNDP1, MAP4K2, DNM2, RBPJ, SNRPB2, DES, DPP4, PLXNA1, ARHGDIA, MAGI1, EHD3, CDKN1B, NID1, ZHX3, TNF, DGKE, MAF1, BAX, COL22A1, TTC21B,
SPP1, HLA-DQA2, TRPC1, PPARG, SDC2, ACTB, PDGFB, JAG1, HLA-DQA1, EGLN3, SIX2, MMP2, TGFBR1, CDKN1C, DDIT3, FMN1, CFL1, ACTG1, ARMC9, AMN, FOXC1, SALL1, AKR1B1, BDKRB2, IL36A,
SMAD3, DDR1, IL1B, TINAG, KANK2, ARL4C, EDN1, CCR2, NLRP3, CDH1, DNTT, PIK3C3, PXN, GABRR2, GLB1, EDNRA, SQOR, NFAT5, RCC1, CD46, ELMO1, SDK2, F8, HBA1, ZEB2,
GPR137B, SH2D4A, CD59, SMURF1, MPPED2, CAT, KCNMA1, HBA2, BGN, SOSTDC1, UBE2J1, SH2D5, PAXIP1, PLA2G4A, AKAP6, CD80, FBXL20, TRPC3, FAT1, KCTD7, NOX1, TFCP2L1, VMAC, MECOM, TAGLN,
SPSB4, GNE, TRPM6, KLF10, HSP90B1, KNG1, SV2B, ANGPT2, SYNJ1, PTGS2, DCN, PLG, MSN, CTXN1, SERPINH1, RAB3A, PPP1R8, IL6, MIR190A, RELA, POLR1A, ST8SIA2, CARD17P, LAMC1, C2,
STXBP4, MYO1C, RNASEH2A, RDX, PTPN12, CD74, GC, TF, UBE2Q2, CXCL16, TFDP2, FOXC2, CCND1, SMAD6, FOXD2, NR1H4, STAT3, ARHGAP24, ZNF354B, MYOC, CYBA, VWF, EIF2AK3, FGF2, KCNA7,
SEPTIN7, CASK, HMOX1, HSPB1, SYT17, EPOR, SOX12, APOL2, FREM3, THBS1, WDR72, PARD6A, CFH, MIRLET7A3, LAMP2, KIF23, SH3GL3, VASH1, CXCL10, GFAP, PROM1, CTNND1, LIMS2, NOS3, SH3GL2,
MMP12, LIMS3, CMA1, LGALS14, ICAM1, CTNNB1, DUOX2, GJA1, DUOX1, CST3, ADAM10, CXCL12, CD34, TNFRSF12A, INSR, CDK12, NOSTRIN, NMT1, LYZ, HOXD11, EEF2K, NTRK3, GDNF, PTPN14, COQ7,
TWSG1, LRRC7, HSPA4L, APOE, TRPM7, SREBF2, OSGEP, PLAT, HIF1A, PTPN11, CDK2, LDLR, EHD4, OSR1, TXNIP, SULF1, CFHR5, INSIG1, JUN, AQP1, NDST1, RBBP7, TRPC4, HEY1, MIF,
SYNPO2, EFNB1, NPR3, EVL, AMOTL1, VEGFC, TP53, MAP3K5, TNS3, AMPD2, YWHAB, CLDN16, PTHLH, HIF1AN, MN1, ROCK1P1, ADAMTS13, COQ2, F8A1, EEF2, F8A2, SCEL, IGF1, OLFM1, MAPK14,
PGC, MAP4, ITGA1, CD9, VHL, PTPN1, MAPK8, BECN1, FREM2, PODN, SMARCAL1, INPPL1, SMARCD3, SLC6A13, TIPE2, BCAS3, EPAS1, HSPA5, PTPRD, ARPP21, VANGL2, TNS4, DNAH8, SALL2, ADAM17,
ARHGAP35, NLRP12, PARVB, GPC5, DDX1, AQP2, HAT1, CLINT1, PTGER1, MIR217, DKK1, PDGFD, BCL2, ROCK1, ACTR3, LCN2, PIP5K1B, CUX1

Set: glomerular epithelium
The inner, or visceral, layer of the renal glomerular capsule, overlying the capillaries, composed of podocytes, and separated from the outer, or parietal, layer by the capsular, Bowman,s space. (BRENDA Tissue and Enzyme Source Ontology, BTO_0001515)
